SG_8 iModulon
Methylotuvimicrobium buryatense 5GB1, iModulonDB, dataset modulome

Category: Uncharacterized
Method: independent component analysis of an RNA expression compendium
Expression variance explained: 0.22%

Member genes:
- EQU24_RS00175: hypothetical protein [Replication, recombination and repair]
